blood coagulation, common pathway
Xenopus tropicalis, Gene Ontology annotations

A protein activation cascade that contributes to blood coagulation and consists of events leading from the formation of activated Factor Xa by either the intrinsic or extrinsic pathway, to the formation of active thrombin, the cleavage of fibrinogen by thrombin, and the formation of cleaved fibrin into a stable multimeric, cross-linked complex.

Identifier: GO:0072377
Parent terms: is a protein activation cascade; part of blood coagulation, fibrin clot formation
Aspect: biological process
Evidence codes: IBA biological aspect of ancestor

Genes annotated directly: involved in, IBA (5):
fga, fgb, fgg, fgl1a, fgl1b
